Organism: Drosophila melanogaster
Source: Alliance of Genome Resources curated wild-type expression

Genes expressed here (2):
- Or82a (Odorant receptor 82a): (adult stage, in situ reporter) PMID:24268416; (adult stage, in situ reporter) PMID:16139208; 3 more
- rn (rotund): (adult stage, in situ reporter) PMID:24268416

Structure: adult olfactory receptor neuron Or82a
Adult olfactory receptor neuron (ORN) that expresses Or82a (Benton et al., 2025). Its dendrite transduces signals from antennal basiconic sensillum ab5 and it responds to geranyl acetate (Benton et al., 2025). It innervates antennal lobe glomerulus VA6, bilaterally, fasciculating with the antennal lobe commissure (Kaur et al., 2019). It expresses sNPF (Carlsson et al., 2010). It develops from an Nab precursor (Benton et al., 2025). There are approximately 30 of these on each side (Grabe et al., 2016; Benton et al., 2025).
Identifier: FBbt:00067044
Synonyms: adult odorant receptor neuron Or82a; adult ORN (Or82a); adult ORN ab5A; adult ORN Or82a; ORN_VA6
Parent terms: is a sNPF neuron; is a antennal olfactory receptor neuron of basiconic sensillum; is a bilateral antennal lobe receptor neuron; is a adult neurosecretory neuron; is a adult peptidergic neuron
